# purinergic nucleotide receptor signaling pathway

Organism: Bos taurus
Source: Gene Ontology annotations
Aspect: biological process
Evidence codes: IEA electronic annotation

The series of molecular signals initiated by an extracellular purine nucleotide binding to its receptor, and ending with the regulation of a downstream cellular process, e.g. transcription.

Genes annotated directly: involved in, IEA (8):
- P2RX1 (purinergic receptor P2X 1)
- P2RX2 (purinergic receptor P2X 2)
- P2RX6 (purinergic receptor P2X 6)
- G3N168
- P2RX4 (purinergic receptor P2X 4)
- ITGAE (integrin subunit alpha E)
- P2RX7 (purinergic receptor P2X 7)
- P2RX3 (purinergic receptor P2X 3)

Further genes annotated to more specific terms (17):
P2RY11 ADORA3 PTAFR ADORA2A P2RY12 P2RY4 ADORA1 P2RY1 P2RY14 GPR87 GPR171 P2RY2 GPR34 LOC101908107 P2RY6 ADORA2B P2RY13

Identifier: GO:0035590
Synonyms: purinergic nucleotide receptor signalling pathway
Parent terms: is a cell surface receptor signaling pathway
Child terms with annotated genes: G protein-coupled purinergic receptor signaling pathway (4); G protein-coupled purinergic nucleotide receptor signaling pathway (13)
